# Dilated cardiomyopathy

Organism: Homo sapiens
Source: miEAA, KEGG mature

microRNAs (1203):
hsa-miR-548bb-3p, hsa-miR-576-5p, hsa-miR-5706, hsa-miR-4514, hsa-miR-6842-3p, hsa-miR-6794-5p, hsa-miR-4284, hsa-miR-3919, hsa-miR-4252, hsa-miR-6772-5p, hsa-miR-7114-5p, hsa-miR-6894-5p, hsa-miR-4690-3p, hsa-miR-4516, hsa-miR-146b-3p, hsa-miR-98-3p, hsa-miR-6763-5p, hsa-miR-4298, hsa-miR-6790-3p, hsa-miR-205-3p, hsa-miR-1295b-5p, hsa-miR-4658, hsa-miR-7151-3p, hsa-miR-548ad-5p, hsa-miR-3160-3p,
hsa-miR-4662a-3p, hsa-miR-7162-3p, hsa-miR-6776-5p, hsa-miR-3689a-3p, hsa-miR-4271, hsa-miR-205-5p, hsa-miR-6816-5p, hsa-miR-6503-3p, hsa-miR-4521, hsa-miR-6715b-3p, hsa-miR-5698, hsa-miR-223-3p, hsa-miR-96-5p, hsa-miR-4651, hsa-miR-4799-5p, hsa-miR-6852-3p, hsa-miR-1302, hsa-miR-367-3p, hsa-miR-519d-5p, hsa-miR-935, hsa-miR-299-3p, hsa-miR-4683, hsa-miR-141-5p, hsa-miR-376b-3p, hsa-miR-339-5p,
hsa-miR-1910-5p, hsa-miR-208b-3p, hsa-miR-483-3p, hsa-miR-22-3p, hsa-miR-1249-5p, hsa-miR-3922-5p, hsa-miR-7109-3p, hsa-miR-604, hsa-miR-6780a-3p, hsa-miR-6766-3p, hsa-miR-652-3p, hsa-miR-548s, hsa-miR-4724-5p, hsa-miR-548h-3p, hsa-miR-6835-5p, hsa-miR-4639-3p, hsa-miR-4732-5p, hsa-miR-484, hsa-miR-510-3p, hsa-miR-4716-3p, hsa-miR-548c-5p, hsa-miR-432-5p, hsa-miR-526b-3p, hsa-miR-215-5p, hsa-miR-3120-5p,
hsa-miR-3911, hsa-miR-4260, hsa-miR-3622b-3p, hsa-miR-4780, hsa-miR-5006-5p, hsa-miR-7106-5p, hsa-miR-4537, hsa-miR-192-3p, hsa-miR-18a-5p, hsa-miR-431-5p, hsa-miR-29b-2-5p, hsa-miR-545-3p, hsa-miR-887-5p, hsa-miR-4676-5p, hsa-miR-10a-5p, hsa-miR-3614-3p, hsa-miR-3171, hsa-miR-5000-5p, hsa-miR-3689d, hsa-let-7b-3p, hsa-miR-3622a-5p, hsa-miR-363-3p, hsa-miR-335-5p, hsa-miR-520d-5p, hsa-miR-6801-5p,
hsa-miR-24-1-5p, hsa-miR-3157-3p, hsa-let-7i-5p, hsa-miR-6134, hsa-miR-759, hsa-miR-6507-3p, hsa-miR-6886-3p, hsa-miR-548ab, hsa-miR-520a-3p, hsa-miR-6752-3p, hsa-miR-518d-5p, hsa-miR-3529-3p, hsa-miR-155-3p, hsa-miR-6513-5p, hsa-miR-4756-5p, hsa-miR-23a-5p, hsa-miR-504-5p, hsa-miR-6867-5p, hsa-miR-98-5p, hsa-miR-1273h-5p, hsa-miR-6804-5p, hsa-miR-136-3p, hsa-miR-3197, hsa-miR-4483, hsa-miR-221-5p,
hsa-miR-1295a, hsa-miR-4287, hsa-miR-4300, hsa-miR-25-5p, hsa-miR-6819-3p, hsa-miR-17-3p, hsa-miR-143-3p, hsa-miR-619-3p, hsa-miR-329-5p, hsa-miR-363-5p, hsa-miR-4733-5p, hsa-miR-7161-5p, hsa-miR-641, hsa-miR-3926, hsa-miR-6857-5p, hsa-miR-7108-3p, hsa-miR-4735-5p, hsa-miR-216b-3p, hsa-miR-651-3p, hsa-miR-5703, hsa-miR-568, hsa-miR-10b-5p, hsa-miR-224-5p, hsa-miR-15b-5p, hsa-miR-3126-3p,
hsa-miR-5581-5p, hsa-miR-23b-5p, hsa-miR-4699-3p, hsa-miR-5100, hsa-miR-138-1-3p, hsa-miR-200c-3p, hsa-miR-3122, hsa-miR-6890-5p, hsa-miR-6765-5p, hsa-miR-4457, hsa-miR-1911-3p, hsa-miR-8085, hsa-miR-3133, hsa-miR-608, hsa-miR-4450, hsa-miR-6785-5p, hsa-miR-216b-5p, hsa-miR-383-3p, hsa-miR-524-3p, hsa-miR-4519, hsa-miR-6825-3p, hsa-miR-4478, hsa-miR-3617-5p, hsa-miR-5572, hsa-miR-92b-3p,
hsa-miR-6832-5p, hsa-miR-3185, hsa-miR-196b-5p, hsa-miR-139-5p, hsa-miR-4428, hsa-miR-486-3p, hsa-miR-223-5p, hsa-miR-423-3p, hsa-miR-593-5p, hsa-miR-3924, hsa-miR-3663-5p, hsa-miR-6867-3p, hsa-miR-3927-3p, hsa-miR-1297, hsa-miR-4294, hsa-miR-3174, hsa-miR-627-3p, hsa-miR-4789-5p, hsa-miR-9500, hsa-miR-4656, hsa-miR-182-3p, hsa-miR-5195-3p, hsa-miR-181a-5p, hsa-miR-1305, hsa-miR-5582-3p,
hsa-miR-146a-5p, hsa-miR-3121-5p, hsa-miR-16-5p, hsa-miR-9-5p, hsa-miR-3194-5p, hsa-miR-539-5p, hsa-miR-607, hsa-miR-6754-5p, hsa-miR-920, hsa-miR-8063, hsa-miR-3922-3p, hsa-miR-4330, hsa-miR-3180, hsa-miR-548az-3p, hsa-miR-511-3p, hsa-miR-378f, hsa-miR-1288-5p, hsa-miR-3147, hsa-miR-1272, hsa-miR-4694-5p, hsa-miR-3682-3p, hsa-miR-135b-3p, hsa-miR-4735-3p, hsa-miR-1287-5p, hsa-miR-6740-5p,
hsa-miR-25-3p, hsa-miR-6779-3p, hsa-miR-4720-5p, hsa-miR-7703, hsa-miR-4799-3p, hsa-miR-3912-3p, hsa-miR-4709-3p, hsa-miR-4776-3p, hsa-miR-1202, hsa-miR-6073, hsa-miR-373-5p, hsa-miR-656-3p, hsa-let-7c-3p, hsa-miR-153-5p, hsa-let-7f-5p, hsa-miR-3692-3p, hsa-miR-1909-3p, hsa-miR-671-5p, hsa-miR-6879-3p, hsa-miR-658, hsa-miR-6780b-5p, hsa-miR-3124-3p, hsa-miR-10a-3p, hsa-miR-6803-5p, hsa-miR-6848-3p,
hsa-miR-9-3p, hsa-miR-6847-5p, hsa-miR-6843-3p, hsa-miR-6827-5p, hsa-miR-501-5p, hsa-miR-3650, hsa-miR-6849-3p, hsa-miR-4739, hsa-miR-4796-3p, hsa-miR-7156-3p, hsa-miR-6803-3p, hsa-miR-107, hsa-miR-6808-5p, hsa-miR-297, hsa-miR-4779, hsa-miR-3182, hsa-miR-514b-5p, hsa-miR-758-5p, hsa-miR-548g-5p, hsa-miR-4768-3p, hsa-miR-6077, hsa-miR-3934-5p, hsa-miR-4687-5p, hsa-miR-33a-3p, hsa-miR-3606-3p,
hsa-miR-4723-5p, hsa-miR-134-5p, hsa-miR-378i, hsa-miR-548b-5p, hsa-miR-3129-5p, hsa-miR-199b-3p, hsa-miR-6130, hsa-miR-3120-3p, hsa-miR-6831-3p, hsa-miR-6516-5p, hsa-miR-3685, hsa-miR-23b-3p, hsa-miR-3613-3p, hsa-miR-3689c, hsa-miR-7160-5p, hsa-miR-3660, hsa-miR-1303, hsa-miR-5094, hsa-miR-1294, hsa-miR-4643, hsa-miR-5695, hsa-miR-575, hsa-miR-3175, hsa-miR-6851-5p, hsa-miR-219b-5p,
hsa-miR-4480, hsa-miR-2114-3p, hsa-miR-4497, hsa-miR-1229-3p, hsa-miR-4283, hsa-miR-6835-3p, hsa-miR-452-3p, hsa-miR-3065-3p, hsa-miR-1470, hsa-miR-1910-3p, hsa-miR-6891-5p, hsa-miR-6514-3p, hsa-miR-4701-5p, hsa-miR-373-3p, hsa-miR-372-3p, hsa-miR-6769b-3p, hsa-miR-5582-5p, hsa-miR-6744-5p, hsa-miR-129-5p, hsa-miR-4649-3p, hsa-miR-483-5p, hsa-miR-328-5p, hsa-miR-4421, hsa-miR-6825-5p, hsa-miR-378a-5p,
hsa-miR-3170, hsa-miR-4527, hsa-miR-652-5p, hsa-miR-548at-5p, hsa-miR-4487, hsa-miR-5196-5p, hsa-miR-148a-3p, hsa-miR-3691-5p, hsa-miR-4714-5p, hsa-miR-497-5p, hsa-miR-181d-5p, hsa-miR-1269b, hsa-miR-6133, hsa-miR-7113-3p, hsa-miR-1255a, hsa-miR-4508, hsa-miR-200b-3p, hsa-miR-548p, hsa-miR-6836-3p, hsa-miR-599, hsa-miR-421, hsa-miR-4458, hsa-miR-4784, hsa-miR-5088-3p, hsa-miR-33a-5p,
hsa-miR-4698, hsa-miR-340-5p, hsa-miR-1255b-5p, hsa-miR-4731-3p, hsa-miR-4692, hsa-miR-6876-3p, hsa-miR-2467-5p, hsa-miR-6887-5p, hsa-miR-6797-5p, hsa-miR-4455, hsa-miR-6838-3p, hsa-miR-520c-5p, hsa-miR-6501-5p, hsa-miR-4302, hsa-miR-6743-5p, hsa-miR-548am-5p, hsa-miR-3615, hsa-miR-1276, hsa-miR-335-3p, hsa-miR-6759-3p, hsa-miR-6878-5p, hsa-miR-4515, hsa-miR-450b-5p, hsa-miR-548w, hsa-miR-7-5p,
hsa-miR-6129, hsa-miR-4685-3p, hsa-miR-3161, hsa-miR-4648, hsa-miR-548ap-5p, hsa-miR-8068, hsa-miR-6755-5p, hsa-miR-7515, hsa-miR-4451, hsa-miR-6788-5p, hsa-miR-877-3p, hsa-miR-4665-5p, hsa-miR-6866-3p, hsa-miR-200a-3p, hsa-miR-5010-3p, hsa-let-7a-5p, hsa-miR-3177-3p, hsa-miR-30d-5p, hsa-miR-6507-5p, hsa-miR-5004-5p, hsa-miR-449c-5p, hsa-miR-4693-3p, hsa-miR-6089, hsa-miR-6510-3p, hsa-miR-378d,
hsa-miR-6515-5p, hsa-miR-6880-5p, hsa-miR-130b-3p, hsa-miR-4740-3p, hsa-miR-296-3p, hsa-miR-6499-3p, hsa-miR-4703-5p, hsa-miR-605-3p, hsa-miR-136-5p, hsa-miR-8058, hsa-miR-6818-3p, hsa-miR-3176, hsa-miR-4781-5p, hsa-miR-4747-5p, hsa-miR-4498, hsa-miR-548ay-5p, hsa-miR-1343-5p, hsa-miR-548az-5p, hsa-miR-548i, hsa-miR-31-5p, hsa-miR-4432, hsa-miR-302e, hsa-miR-4684-5p, hsa-miR-5089-3p, hsa-miR-1269a,
hsa-miR-330-5p, hsa-miR-3938, hsa-miR-196a-5p, hsa-miR-1180-3p, hsa-miR-4744, hsa-miR-20a-5p, hsa-miR-183-5p, hsa-miR-5006-3p, hsa-miR-4423-3p, hsa-miR-409-3p, hsa-miR-4262, hsa-miR-873-5p, hsa-miR-29c-3p, hsa-miR-548j-5p, hsa-miR-644a, hsa-miR-5590-5p, hsa-miR-3686, hsa-miR-6762-3p, hsa-miR-376a-5p, hsa-miR-4761-5p, hsa-miR-6868-5p, hsa-miR-603, hsa-miR-550a-3p, hsa-miR-5690, hsa-miR-8073,
hsa-miR-6887-3p, hsa-miR-4267, hsa-miR-506-5p, hsa-miR-106a-5p, hsa-miR-6846-3p, hsa-miR-634, hsa-miR-33b-5p, hsa-miR-6074, hsa-miR-3188, hsa-miR-1296-5p, hsa-miR-125a-5p, hsa-miR-19b-1-5p, hsa-miR-548t-5p, hsa-miR-510-5p, hsa-miR-302a-3p, hsa-miR-6888-5p, hsa-miR-6847-3p, hsa-let-7b-5p, hsa-miR-6715a-3p, hsa-miR-4684-3p, hsa-miR-512-3p, hsa-miR-34b-3p, hsa-miR-6739-3p, hsa-miR-621, hsa-miR-524-5p,
hsa-miR-504-3p, hsa-miR-877-5p, hsa-miR-4464, hsa-miR-548u, hsa-miR-3137, hsa-miR-7111-3p, hsa-miR-4699-5p, hsa-miR-487a-3p, hsa-miR-34a-5p, hsa-miR-4680-3p, hsa-miR-5787, hsa-miR-4273, hsa-miR-6777-3p, hsa-miR-1321, hsa-miR-222-3p, hsa-miR-1912-3p, hsa-miR-3186-5p, hsa-miR-523-5p, hsa-miR-520h, hsa-miR-6746-5p, hsa-miR-6732-5p, hsa-miR-488-3p, hsa-miR-17-5p, hsa-miR-27a-3p, hsa-miR-7843-3p,
hsa-miR-6888-3p, hsa-miR-769-5p, hsa-miR-3619-5p, hsa-miR-7847-3p, hsa-miR-6839-3p, hsa-miR-939-5p, hsa-miR-5586-3p, hsa-miR-4492, hsa-miR-127-5p, hsa-miR-4438, hsa-miR-1245a, hsa-miR-4722-3p, hsa-miR-372-5p, hsa-miR-1301-3p, hsa-let-7d-5p, hsa-miR-615-3p, hsa-miR-6131, hsa-miR-493-5p, hsa-miR-30b-5p, hsa-miR-6786-3p, hsa-miR-3665, hsa-miR-4749-3p, hsa-let-7c-5p, hsa-miR-154-3p, hsa-miR-4711-3p,
hsa-miR-302d-3p, hsa-miR-2114-5p, hsa-miR-15a-5p, hsa-miR-636, hsa-let-7e-5p, hsa-miR-4755-5p, hsa-miR-4652-3p, hsa-miR-3925-5p, hsa-miR-4725-3p, hsa-miR-6722-3p, hsa-miR-548ar-5p, hsa-miR-93-3p, hsa-miR-548ap-3p, hsa-miR-6873-5p, hsa-miR-4710, hsa-miR-4539, hsa-miR-302d-5p, hsa-let-7g-3p, hsa-miR-557, hsa-miR-4501, hsa-miR-512-5p, hsa-miR-495-3p, hsa-miR-6794-3p, hsa-miR-1237-3p, hsa-miR-6842-5p,
hsa-miR-329-3p, hsa-miR-6745, hsa-miR-3183, hsa-miR-665, hsa-miR-548e-3p, hsa-miR-6865-3p, hsa-miR-152-5p, hsa-miR-2278, hsa-miR-2053, hsa-miR-3151-5p, hsa-miR-4801, hsa-miR-3202, hsa-miR-6875-5p, hsa-miR-302c-3p, hsa-miR-371b-5p, hsa-miR-6721-5p, hsa-miR-194-5p, hsa-miR-6830-3p, hsa-miR-185-5p, hsa-miR-532-3p, hsa-miR-1247-3p, hsa-miR-4540, hsa-miR-640, hsa-miR-6738-3p, hsa-miR-4266,
hsa-miR-6870-5p, hsa-miR-3173-3p, hsa-miR-762, hsa-miR-6736-3p, hsa-miR-320b, hsa-miR-4524b-3p, hsa-miR-769-3p, hsa-miR-3612, hsa-miR-5585-5p, hsa-miR-4430, hsa-miR-6132, hsa-miR-4310, hsa-miR-429, hsa-miR-548ac, hsa-miR-515-5p, hsa-miR-202-3p, hsa-miR-548y, hsa-miR-574-3p, hsa-miR-6844, hsa-miR-3150a-3p, hsa-miR-548aw, hsa-miR-525-3p, hsa-miR-944, hsa-miR-146a-3p, hsa-miR-3679-3p,
hsa-miR-589-3p, hsa-miR-766-5p, hsa-miR-6758-3p, hsa-miR-6833-5p, hsa-miR-6832-3p, hsa-miR-378a-3p, hsa-miR-633, hsa-miR-4280, hsa-miR-362-3p, hsa-miR-422a, hsa-miR-145-3p, hsa-miR-4665-3p, hsa-miR-215-3p, hsa-miR-519a-5p, hsa-miR-6872-3p, hsa-miR-6749-3p, hsa-miR-6826-3p, hsa-miR-6838-5p, hsa-miR-3622a-3p, hsa-miR-4642, hsa-miR-7110-5p, hsa-miR-130a-3p, hsa-miR-26a-5p, hsa-miR-6861-5p, hsa-miR-30a-3p,
hsa-miR-548aa, hsa-miR-3913-5p, hsa-miR-4755-3p, hsa-miR-520g-5p, hsa-miR-3664-3p, hsa-miR-1200, hsa-miR-1225-3p, hsa-miR-623, hsa-miR-6883-5p, hsa-miR-505-3p, hsa-miR-425-3p, hsa-miR-5693, hsa-miR-199a-5p, hsa-miR-298, hsa-miR-342-3p, hsa-miR-548n, hsa-miR-361-5p, hsa-miR-3119, hsa-miR-519c-5p, hsa-miR-580-3p, hsa-miR-4680-5p, hsa-miR-3690, hsa-miR-561-3p, hsa-miR-6766-5p, hsa-miR-874-5p,
hsa-miR-940, hsa-miR-5588-5p, hsa-miR-142-5p, hsa-miR-4752, hsa-miR-5001-5p, hsa-miR-6747-3p, hsa-miR-124-3p, hsa-miR-567, hsa-miR-93-5p, hsa-miR-649, hsa-miR-6774-5p, hsa-miR-522-5p, hsa-miR-181c-5p, hsa-miR-30c-5p, hsa-miR-761, hsa-miR-3679-5p, hsa-miR-199b-5p, hsa-miR-654-3p, hsa-miR-302f, hsa-miR-5590-3p, hsa-miR-5680, hsa-miR-4688, hsa-miR-548au-5p, hsa-miR-548a-3p, hsa-miR-4667-3p,
hsa-miR-331-3p, hsa-miR-5699-5p, hsa-miR-3942-5p, hsa-miR-324-5p, hsa-let-7f-1-3p, hsa-miR-6511a-5p, hsa-miR-6778-3p, hsa-miR-5589-3p, hsa-miR-199a-3p, hsa-miR-548aj-5p, hsa-miR-4509, hsa-miR-6503-5p, hsa-miR-513c-3p, hsa-miR-5009-5p, hsa-miR-5196-3p, hsa-miR-6509-3p, hsa-miR-5001-3p, hsa-miR-99b-3p, hsa-miR-6809-3p, hsa-miR-34c-5p, hsa-miR-548as-5p, hsa-miR-338-3p, hsa-miR-3975, hsa-miR-520g-3p, hsa-miR-6836-5p,
hsa-miR-580-5p, hsa-miR-6895-3p, hsa-miR-7107-5p, hsa-miR-300, hsa-miR-1248, hsa-miR-455-3p, hsa-miR-8087, hsa-miR-8052, hsa-miR-4441, hsa-miR-4477a, hsa-miR-19b-2-5p, hsa-miR-302b-5p, hsa-miR-2110, hsa-miR-548l, hsa-miR-187-3p, hsa-miR-875-3p, hsa-miR-193a-3p, hsa-miR-4263, hsa-miR-100-5p, hsa-miR-4425, hsa-miR-6834-5p, hsa-miR-4666a-3p, hsa-miR-7109-5p, hsa-miR-4753-5p, hsa-miR-7-2-3p,
hsa-miR-3189-3p, hsa-miR-4729, hsa-miR-2277-3p, hsa-miR-8057, hsa-miR-1236-3p, hsa-miR-190b-5p, hsa-miR-4484, hsa-miR-95-5p, hsa-miR-626, hsa-miR-424-5p, hsa-miR-3162-5p, hsa-miR-148b-3p, hsa-miR-30d-3p, hsa-miR-99b-5p, hsa-miR-4308, hsa-miR-1246, hsa-miR-6894-3p, hsa-miR-137-3p, hsa-miR-4511, hsa-miR-8064, hsa-miR-876-3p, hsa-miR-326, hsa-miR-6734-3p, hsa-miR-764, hsa-miR-2052,
hsa-miR-4493, hsa-miR-493-3p, hsa-miR-182-5p, hsa-miR-647, hsa-miR-3652, hsa-miR-4804-3p, hsa-miR-4753-3p, hsa-miR-30c-2-3p, hsa-miR-7107-3p, hsa-miR-6817-3p, hsa-miR-1293, hsa-miR-3605-5p, hsa-miR-6513-3p, hsa-miR-7154-3p, hsa-miR-324-3p, hsa-miR-6877-3p, hsa-miR-6884-5p, hsa-miR-449b-5p, hsa-miR-548t-3p, hsa-miR-133b, hsa-miR-143-5p, hsa-miR-526a-5p, hsa-miR-21-5p, hsa-miR-141-3p, hsa-miR-4717-5p,
hsa-miR-1185-5p, hsa-miR-4274, hsa-miR-6884-3p, hsa-miR-3973, hsa-miR-92a-3p, hsa-miR-574-5p, hsa-miR-3153, hsa-miR-20b-3p, hsa-miR-6795-5p, hsa-miR-30e-5p, hsa-miR-6729-3p, hsa-miR-4506, hsa-miR-5591-5p, hsa-miR-190a-5p, hsa-miR-4292, hsa-miR-8485, hsa-miR-3163, hsa-miR-4696, hsa-miR-450a-2-3p, hsa-miR-8062, hsa-miR-3152-3p, hsa-miR-548bb-5p, hsa-miR-4435, hsa-miR-181b-5p, hsa-miR-6868-3p,
hsa-miR-4465, hsa-miR-4270, hsa-miR-1252-3p, hsa-miR-4258, hsa-miR-520c-3p, hsa-miR-181c-3p, hsa-miR-6726-5p, hsa-miR-744-5p, hsa-miR-1299, hsa-miR-1233-3p, hsa-miR-188-5p, hsa-miR-4743-3p, hsa-miR-30b-3p, hsa-miR-2113, hsa-miR-4434, hsa-miR-6739-5p, hsa-miR-631, hsa-miR-147a, hsa-miR-218-5p, hsa-miR-449a, hsa-miR-19a-5p, hsa-miR-1976, hsa-miR-4722-5p, hsa-miR-32-5p, hsa-miR-765,
hsa-miR-4660, hsa-miR-760, hsa-miR-4668-3p, hsa-miR-874-3p, hsa-miR-6833-3p, hsa-miR-203a-3p, hsa-miR-6769a-3p, hsa-miR-1226-3p, hsa-miR-376a-3p, hsa-miR-6081, hsa-miR-4793-5p, hsa-miR-423-5p, hsa-miR-6516-3p, hsa-miR-3661, hsa-miR-34b-5p, hsa-miR-7106-3p, hsa-miR-192-5p, hsa-miR-6787-3p, hsa-miR-5699-3p, hsa-miR-6730-5p, hsa-miR-222-5p, hsa-miR-6845-3p, hsa-miR-6731-5p, hsa-miR-3190-3p, hsa-miR-186-3p,
hsa-miR-3622b-5p, hsa-miR-6799-5p, hsa-miR-520e-3p, hsa-miR-144-5p, hsa-miR-519b-5p, hsa-miR-24-3p, hsa-miR-2117, hsa-miR-208a-3p, hsa-miR-7110-3p, hsa-miR-4279, hsa-miR-378c, hsa-miR-6753-3p, hsa-miR-4697-3p, hsa-miR-4307, hsa-miR-6771-5p, hsa-miR-5702, hsa-miR-3123, hsa-miR-507, hsa-miR-19b-3p, hsa-miR-4789-3p, hsa-miR-4422, hsa-miR-4720-3p, hsa-miR-3978, hsa-miR-544b, hsa-miR-193b-3p,
hsa-miR-381-3p, hsa-miR-3135b, hsa-miR-122-5p, hsa-miR-548ah-5p, hsa-miR-130b-5p, hsa-miR-4756-3p, hsa-miR-4469, hsa-miR-200c-5p, hsa-miR-4489, hsa-miR-365b-5p, hsa-miR-3910, hsa-miR-3680-3p, hsa-miR-520b-3p, hsa-miR-6500-3p, hsa-miR-320e, hsa-miR-6855-5p, hsa-miR-2467-3p, hsa-miR-3616-3p, hsa-miR-1-3p, hsa-miR-1307-3p, hsa-miR-548ae-5p, hsa-miR-593-3p, hsa-miR-663a, hsa-miR-7854-3p, hsa-miR-548z,
hsa-miR-92b-5p, hsa-miR-4254, hsa-miR-582-5p, hsa-miR-103a-3p, hsa-miR-6798-5p, hsa-miR-4529-3p, hsa-miR-6128, hsa-miR-3148, hsa-miR-6124, hsa-miR-4433a-3p, hsa-miR-378b, hsa-miR-6771-3p, hsa-miR-376b-5p, hsa-miR-1324, hsa-miR-6807-5p, hsa-miR-6829-3p, hsa-miR-4324, hsa-miR-23a-3p, hsa-miR-4318, hsa-miR-6757-5p, hsa-miR-5008-5p, hsa-let-7a-3p, hsa-miR-30a-5p, hsa-miR-99a-5p, hsa-miR-28-5p,
hsa-miR-4477b, hsa-miR-4766-5p, hsa-miR-4791, hsa-miR-3671, hsa-miR-4635, hsa-miR-4500, hsa-miR-26b-3p, hsa-miR-6778-5p, hsa-miR-7-1-3p, hsa-miR-8069, hsa-miR-3614-5p, hsa-miR-506-3p, hsa-miR-6770-5p, hsa-miR-548aq-5p, hsa-miR-1825, hsa-miR-6840-3p, hsa-miR-6126, hsa-miR-6780a-5p, hsa-miR-4672, hsa-miR-371a-5p, hsa-miR-6779-5p, hsa-miR-4423-5p, hsa-miR-6760-5p, hsa-miR-3180-3p, hsa-miR-520f-3p,
hsa-miR-6752-5p, hsa-miR-519e-5p, hsa-miR-4495, hsa-miR-4728-3p, hsa-miR-212-3p, hsa-miR-5685, hsa-miR-4782-5p, hsa-miR-6727-3p, hsa-miR-125b-1-3p, hsa-miR-511-5p, hsa-miR-4257, hsa-miR-6828-3p, hsa-miR-145-5p, hsa-miR-6780b-3p, hsa-miR-513a-3p, hsa-miR-6893-5p, hsa-miR-6790-5p, hsa-miR-3130-5p, hsa-miR-6881-3p, hsa-miR-6127, hsa-miR-204-5p, hsa-miR-8075, hsa-miR-485-5p, hsa-miR-29a-3p, hsa-miR-6773-3p,
hsa-miR-4282, hsa-miR-214-5p, hsa-miR-5010-5p, hsa-miR-3689b-3p, hsa-miR-660-3p, hsa-miR-5193, hsa-miR-371b-3p, hsa-miR-4526, hsa-miR-5047, hsa-miR-5011-5p, hsa-miR-6756-5p, hsa-miR-664a-3p, hsa-miR-10b-3p, hsa-miR-149-5p, hsa-miR-1468-3p, hsa-miR-188-3p, hsa-miR-5087, hsa-miR-4328, hsa-miR-7111-5p, hsa-miR-6890-3p, hsa-miR-3941, hsa-miR-590-3p, hsa-miR-30e-3p, hsa-miR-412-3p, hsa-miR-650,
hsa-miR-3150b-3p, hsa-miR-18b-5p, hsa-miR-6733-5p, hsa-miR-4452, hsa-miR-216a-5p, hsa-miR-6811-3p, hsa-miR-5681a, hsa-miR-4325, hsa-miR-548g-3p, hsa-miR-548x-5p, hsa-miR-4533, hsa-miR-4468, hsa-miR-590-5p, hsa-miR-191-3p, hsa-miR-3140-5p, hsa-miR-4786-3p, hsa-miR-548c-3p, hsa-miR-6791-3p, hsa-miR-548d-3p, hsa-miR-516b-5p, hsa-miR-133a-3p, hsa-miR-1275, hsa-miR-3135a, hsa-miR-1290, hsa-miR-410-3p,
hsa-miR-214-3p, hsa-miR-4731-5p, hsa-miR-548d-5p, hsa-miR-6515-3p, hsa-miR-212-5p, hsa-miR-299-5p, hsa-miR-365a-5p, hsa-miR-375-3p, hsa-miR-466, hsa-miR-718, hsa-miR-7159-5p, hsa-miR-125a-3p, hsa-miR-4659a-5p, hsa-let-7i-3p, hsa-miR-548ar-3p, hsa-miR-6885-3p, hsa-miR-3167, hsa-miR-4525, hsa-miR-6814-5p, hsa-miR-597-3p, hsa-miR-8080, hsa-miR-193b-5p, hsa-miR-382-3p, hsa-miR-6810-5p, hsa-miR-1227-3p,
hsa-miR-365a-3p, hsa-miR-3929, hsa-miR-876-5p, hsa-miR-26b-5p, hsa-miR-378e, hsa-miR-616-5p, hsa-miR-517-5p, hsa-miR-7977, hsa-miR-6504-3p, hsa-miR-195-5p, hsa-miR-7157-5p, hsa-miR-4717-3p, hsa-miR-6831-5p, hsa-miR-3065-5p, hsa-miR-3196, hsa-miR-3187-3p, hsa-miR-7158-3p, hsa-miR-3944-5p, hsa-miR-6086, hsa-miR-4748, hsa-miR-4289, hsa-miR-578, hsa-miR-938, hsa-miR-106b-5p, hsa-miR-4510,
hsa-miR-6873-3p, hsa-miR-570-3p, hsa-miR-142-3p, hsa-miR-3154, hsa-miR-8076, hsa-miR-3972, hsa-miR-302b-3p, hsa-miR-125b-5p, hsa-miR-377-5p, hsa-miR-588, hsa-miR-629-5p, hsa-miR-494-3p, hsa-miR-6818-5p, hsa-miR-383-5p, hsa-miR-548h-5p, hsa-miR-6795-3p, hsa-miR-302a-5p, hsa-miR-155-5p, hsa-miR-518f-5p, hsa-miR-675-5p, hsa-miR-8079, hsa-let-7g-5p, hsa-miR-20b-5p, hsa-miR-152-3p, hsa-miR-432-3p,
hsa-miR-500a-5p, hsa-miR-4733-3p, hsa-miR-937-5p, hsa-miR-30c-1-3p, hsa-miR-452-5p, hsa-miR-3611, hsa-miR-4775, hsa-miR-450a-1-3p, hsa-miR-3609, hsa-miR-4723-3p, hsa-miR-548ak, hsa-miR-888-3p, hsa-miR-500b-3p, hsa-miR-203b-3p, hsa-miR-211-5p, hsa-miR-2682-5p, hsa-miR-197-5p, hsa-miR-7845-5p, hsa-miR-4668-5p, hsa-miR-149-3p, hsa-miR-130a-5p, hsa-miR-369-3p, hsa-miR-6822-3p, hsa-miR-1234-3p, hsa-miR-6079,
hsa-miR-8056, hsa-miR-3199, hsa-miR-29b-1-5p, hsa-miR-520d-3p, hsa-miR-4436b-5p, hsa-miR-3658, hsa-miR-548o-5p, hsa-miR-548f-3p, hsa-miR-92a-1-5p, hsa-miR-1279, hsa-miR-548f-5p, hsa-miR-3976, hsa-miR-519d-3p, hsa-miR-6740-3p, hsa-miR-6791-5p, hsa-miR-4768-5p, hsa-miR-4728-5p, hsa-miR-513c-5p, hsa-miR-6761-3p, hsa-miR-3943, hsa-miR-6510-5p, hsa-miR-211-3p, hsa-miR-29b-3p, hsa-miR-6071, hsa-miR-3190-5p,
hsa-miR-1277-5p, hsa-miR-4496, hsa-miR-3201, hsa-miR-4482-5p, hsa-miR-376c-5p, hsa-miR-5004-3p, hsa-miR-186-5p, hsa-miR-3132, hsa-miR-4448, hsa-miR-19a-3p, hsa-miR-6821-3p, hsa-miR-3659, hsa-miR-196a-3p, hsa-miR-559, hsa-miR-5688, hsa-miR-4446-5p, hsa-miR-190a-3p, hsa-miR-605-5p, hsa-miR-185-3p, hsa-miR-320a-3p, hsa-miR-4505, hsa-miR-1827, hsa-miR-625-5p, hsa-miR-144-3p, hsa-miR-5585-3p,
hsa-miR-101-3p, hsa-miR-6870-3p, hsa-miR-378h, hsa-miR-526b-5p, hsa-miR-3145-5p, hsa-miR-892a, hsa-miR-3909, hsa-miR-140-3p, hsa-miR-518e-5p, hsa-miR-6751-5p, hsa-miR-548a-5p, hsa-miR-544a, hsa-miR-23c, hsa-miR-197-3p, hsa-miR-18a-3p, hsa-miR-6768-5p, hsa-miR-221-3p, hsa-miR-4659b-5p, hsa-miR-4316, hsa-miR-744-3p, hsa-miR-4297, hsa-miR-24-2-5p, hsa-miR-128-3p, hsa-miR-183-3p, hsa-miR-4695-5p,
hsa-miR-891b, hsa-miR-3126-5p, hsa-miR-7156-5p
